X-linked lymphoproliferative syndrome 1
Rattus norvegicus, Rat Genome Database disease ontology annotations

A lymphoproliferative syndrome characterized by severe immune dysregulation after viral infection that may manifest as severe or fatal mononucleosis, acquired hypogammaglobulinema, hemophagocytic lymphohistiocytosis, and/or malignant lymphoma and that has material basis in X-linked mutation in the SH2D1A gene on chromosome Xq25.

Identifier: DOID:0060705
Synonyms: SH2D1A-RELATED CONDITION; X-LINKED LYMPHOPROLIFERATIVE DISEASE DUE TO SH2D1A DEFICIENCY; XLP1
Parent terms: is a lymphoproliferative syndrome; is a X-linked recessive disease
Evidence codes: ISO sequence orthology; ISS sequence or structural similarity

Genes annotated directly (1):
- Sh2d1a (SH2 domain containing 1A): ISO from OMIM; ISO from ClinVar PMID:10598819; ISS from MouseDO
